no differentiated gametes
Caenorhabditis elegans, WormBase phenotype annotations

Animals are agametic (lack mature germ cells).

Identifier: WBPhenotype:0000395
Parent terms: is a germ cell differentiation variant
Child terms with annotated genes: sperm absent (36); no oocytes (216)

Genes whose perturbation gives this phenotype (8):
- cye-1 (G1/S-specific cyclin-E): (allele) WB:WBVar00000185
- cyk-1 (WAPL domain-containing protein): (allele) WBPaper00041258
- elac-2 (Zinc phosphodiesterase ELAC protein 2 homolog;ribonuclease Z): (RNAi) WBPaper00006401
- par-1 (Serine/threonine-protein kinase par-1): (allele) WBPaper00035176; (RNAi) WBPaper00002189
- par-2 (RING-type domain-containing protein): (allele) WBPaper00001032
- par-3 (PDZ domain-containing protein;Partitioning defective protein 3): (allele) WBPaper00001032
- par-4 (Serine/threonine-protein kinase par-4): (allele) WBPaper00001032
- sun-1 (Sun domain-containing protein 1): (allele) WBPaper00006526

Further genes annotated to more specific terms (228):
apc-1, T19A6.4, rho-1, E02H1.1, Y48G8AL.7, his-61, rgr-1, cki-1, let-2, fbf-1, bir-2, grl-17, ect-2, act-4, gon-1, lsm-5, pro-1, ran-2, spe-5, mppe-1, F10E9.5, plp-1, pold-2, B0412.7, smc-4,
R13A5.7, gpr-2, let-92, snr-5, uaf-1, K11H12.13, spe-4, C52E4.12, nst-1, F26E4.7, byn-1, prp-9, syf-1, chs-1, nhr-61, ubq-2, snf-10, iff-1, cyb-3, F10E9.4, evl-20, evl-21, hsp-1, tomm-40, his-47,
rpc-1, T10B5.3, mrpl-9, K12H4.3, met-2, ctps-1, trcs-2, ruvb-2, rps-3A, fos-1, C48E7.1, rpl-11.1, rpc-2, F30A10.9, C03H5.10, zen-4, rpl-26, pri-2, gbf-1, pap-1, F02E9.3, evl-3, toe-1, fem-2, rbx-1,
ceh-31, H06I04.8, gasr-8, rps-10, cyl-1, epi-1, K11H12.12, rpl-39, fem-3, mup-4, trcs-1, evl-9, nog-1, rps-5, hmg-4, evl-7, inx-14, ten-1, mre-11, mff-2, cct-3, tba-2, evl-18, his-65, hars-1,
pop-1, rps-28, rpl-17, rpl-10a, rpl-13, T20B12.7, B0511.19, tbb-2, cdk-1, sas-5, F55F8.2, dut-1, F45E12.5, rpsa-1, eef-1A.1, rpl-31, rps-29, eif-2beta, vrk-1, K09H11.11, gpx-1, snu-66, rps-15, nlp-48, sec-23,
hsp-90, rps-19, rps-7, nath-10, sys-1, evl-24, R05D3.12, cct-1, F13C5.1, rps-20, C47E8.11, ZK1127.5, C47E8.t1, F28C6.11, gpr-1, ufd-2, rpn-10, inx-9, ZC434.4, ned-8, snr-7, rps-8, mek-2, mig-6, icp-1,
gls-1, spig-1, rps-27A, let-716, erfa-1, B0412.6, stn-1, eif-3.I, mib-1, eif-3.C, C33D12.17, pcf-11, F28D1.13, Y54E10A.10, rpl-12, orc-1, rps-23, T05G5.17, mog-5, nmy-2, rps-9, vha-11, gld-1, wdr-12, rpn-6.1,
knl-2, him-1, cdc-25.1, csn-6, evl-19, gtf-2H1, lpin-1, C18D4.t1, his-57, rpl-15, mpk-1, fem-1, R11.t2, vps-4, txt-17, ify-1, rpa-1, F57B9.8, rps-26, T23D8.3, smn-1, his-68, mlt-2, fog-1, tads-1,
inx-8, H06I04.9, ran-1, evl-13, mtr-4, W04D2.4, R11.t3, rrf-3, ostb-1, sor-1, rbm-22, npp-9, C52E4.7, gcy-33, snr-4, fbf-2, dcaf-13, pha-4, lam-2, fasn-1, pezo-1, set-22, Y47G6A.9, Y92C3B.4, baf-1,
unc-45, xrn-2, evl-15
